Organism: Homo sapiens
Source: Harmonizome dataset GO Biological Process Annotations 2025
Set type: biological process
Association: gene-biological process associations from curated gene annotations
Measurement: association by literature curation

Genes (26):
- PDCD6IP (programmed cell death 6 interacting protein)
- CHMP1A (charged multivesicular body protein 1A)
- VPS4B (vacuolar protein sorting 4 homolog B)
- ATF5 (activating transcription factor 5)
- CHMP4C (charged multivesicular body protein 4C)
- CHMP4B (charged multivesicular body protein 4B)
- CHMP2B (charged multivesicular body protein 2B)
- CDK11A (cyclin dependent kinase 11A)
- SIRT1 (sirtuin 1)
- GEN1 (GEN1 structure-specific endonuclease)
- RAB6C (RAB6C, member RAS oncogene family)
- PKHD1 (PKHD1 ciliary IPT domain containing fibrocystin/polyductin)
- NAT10 (N-acetyltransferase 10)
- CHMP2A (charged multivesicular body protein 2A)
- CDK11B (cyclin dependent kinase 11B)
- NPM1 (nucleophosmin 1)
- CHMP1B (charged multivesicular body protein 1B)
- XRCC3 (X-ray repair cross complementing 3)
- AURKA (aurora kinase A)
- CCNL1 (cyclin L1)
- CEP131 (centrosomal protein 131)
- RNF103-CHMP3 (RNF103-CHMP3 readthrough)
- CHMP5 (charged multivesicular body protein 5)
- MARK4 (microtubule affinity regulating kinase 4)
- CCNL2 (cyclin L2)
- FBXW5 (F-box and WD repeat domain containing 5)

Gene set: regulation of centrosome cycle
Any process that modulates the frequency, rate or extent of the centrosome cycle, the processes of centrosome duplication and separation. (Gene Ontology, GO_0046605)
Link: http://amigo.geneontology.org/amigo/term/GO:0046605
